ATP binding cassette transporters (ABC)
Homo sapiens, HGNC gene groups

ATP-binding cassette transporters ( ABC transporters ) are members of a protein superfamily that is one of the largest and most ancient families with representatives in all extant phyla from prokaryotes to humans. ABC transporters are transmembrane proteins that utilize the energy of adenosine triphosphate (ATP) binding and hydrolysis to carry out certain biological processes including translocation of various substrates across membranes and non-transport-related processes such as translation of RNA and DNA repair. They transport a wide variety of substrates across extra- and intracellular membranes, including metabolic products, lipids and sterols, and drugs. Proteins are classified as ABC transporters based on the sequence and organization of their ATP-binding cassette (ABC) domain(s). ABC transporters are involved in tumor resistance, cystic fibrosis and a range of other inherited human diseases along with both bacterial (prokaryotic) and eukaryotic (including human) development of resistance to multiple drugs. References: PMID:8894702.

Identifier: HGNC group 417
Child terms with annotated genes: ATP binding cassette subfamily A (ABCA) (14); ATP binding cassette subfamily B (ABCB) (11); ATP binding cassette subfamily C (ABCC) (13); ATP binding cassette subfamily D (ABCD) (4); ATP binding cassette subfamily E (ABCE) (1); ATP binding cassette subfamily F (ABCF) (3); ATP binding cassette subfamily G (ABCG) (5)

ATP binding cassette subfamily A (ABCA) (14):
ABCA1, ABCA10, ABCA11P, ABCA12, ABCA13, ABCA17P, ABCA2, ABCA3, ABCA4, ABCA5, ABCA6, ABCA7, ABCA8, ABCA9

ATP binding cassette subfamily B (ABCB) (11):
ABCB1, ABCB10, ABCB11, ABCB4, ABCB5, ABCB6, ABCB7, ABCB8, ABCB9, TAP1, TAP2

ATP binding cassette subfamily C (ABCC) (13):
- ABCC1 (ATP binding cassette subfamily C member 1 (ABCC1 blood group))
- ABCC10 (ATP binding cassette subfamily C member 10)
- ABCC11 (ATP binding cassette subfamily C member 11)
- ABCC12 (ATP binding cassette subfamily C member 12)
- ABCC13 (ATP binding cassette subfamily C member 13 (pseudogene))
- ABCC2 (ATP binding cassette subfamily C member 2)
- ABCC3 (ATP binding cassette subfamily C member 3)
- ABCC4 (ATP binding cassette subfamily C member 4 (PEL blood group))
- ABCC5 (ATP binding cassette subfamily C member 5)
- ABCC6 (ATP binding cassette subfamily C member 6)
- ABCC8 (ATP binding cassette subfamily C member 8)
- ABCC9 (ATP binding cassette subfamily C member 9)
- CFTR (CF transmembrane conductance regulator)

ATP binding cassette subfamily D (ABCD) (4):
ABCD4, ABCD2, ABCD3, ABCD1

ATP binding cassette subfamily E (ABCE) (1):
ABCE1

ATP binding cassette subfamily F (ABCF) (3):
ABCF3 ABCF1 ABCF2

ATP binding cassette subfamily G (ABCG) (5):
ABCG8 ABCG1 ABCG5 ABCG2 ABCG4
